# developmental and epileptic encephalopathy 30

Organism: Homo sapiens
Source: Rat Genome Database disease ontology annotations
Evidence codes: IAGP association of genotype and phenotype

A developmental and epileptic encephalopathy characterized by onset in the first few months of life of refractory seizures andseverely impaired or absent developmental progress that has material basis in heterozygous mutation in the SIK1 gene on chromosome 21q22.

Genes annotated directly (2):
- SCN2A (sodium voltage-gated channel alpha subunit 2): IAGP from ClinVar PMID:23935176
- SIK1 (salt inducible kinase 1): IAGP from ClinVar; IAGP from OMIM; IAGP from ClinVar PMID:16199547; 5 more

Identifier: DOID:0080465
Synonyms: DEE30; early infantile epileptic encephalopathy 30; EIEE30
Parent terms: is a early infantile epileptic encephalopathy; is a autosomal dominant disease; is a developmental and epileptic encephalopathy
